Organism: Homo sapiens
Source: ChEA3, literature ChIP-seq library
Content: genes bound by the factor in one published ChIP-seq study

Putative targets (1720):
AAGAB, ABAT, ABCA1, ABCB5, ABCC1, ABCC2, ABCC4, ABCD3, ABHD11, ABHD2, ABI1, ABRAXAS2, ABTB2, ACAA1, ACACA, ACBD6, ACER3, ACKR3, ACO1, ACOX3, ACP3, ACSL4, ACSM2B, ACSS3, ACTBL2,
ACTL7B, ACTR3, ACVR2A, ADAM10, ADAM28, ADAM7, ADAMTS12, ADAMTS15, ADAMTS18, ADAMTS3, ADAMTSL1, ADAMTSL3, ADARB1, ADARB2, ADCY1, ADGRA3, ADGRB3, ADGRG6, ADGRG7, ADGRL3, ADGRV1, ADRA2A, ADRB2, AFAP1L2, AFF3,
AFG2A, AFG3L2, AGBL1, AGBL3, AGGF1, AGR3, AGTPBP1, AHNAK, AIDA, AKAP1, AKAP10, AKAP12, AKAP5, AKAP6, AKAP7, AKR1B1, AKR1D1, ALDH1A1, ALDH1A3, ALDH1L1, ALDH8A1, ALDOB, ALG8, ALK, ALLC,
ALPK3, AMACR, AMOTL1, ANAPC13, ANGPT1, ANGPT4, ANK2, ANK3, ANKFN1, ANKFY1, ANKRA2, ANKRD1, ANKRD29, ANKRD31, ANKRD44, ANKRD50, ANKRD55, ANO3, ANO4, ANTXR2, ANXA5, AOAH, AP3S2, APBA1, APBB2,
APC, APIP, APOA4, APOO, APPBP2, ARAP2, AREG, ARGFXP2, ARGLU1, ARHGAP26, ARHGAP32, ARHGAP42, ARHGAP5, ARHGEF12, ARHGEF18, ARHGEF26, ARHGEF28, ARHGEF3, ARHGEF7, ARID5B, ARL4A, ARL4C, ARMC1, ARMC3, ARMC9,
ARSK, ASB4, ASCC3, ASIC2, ASXL2, ATAD2B, ATF6, ATF7, ATG7, ATM, ATP1B1, ATP23, ATP6V0E1, ATP6V1G1, ATP8A1, ATP8B2, ATRNL1, ATRX, ATXN10, ATXN2, AUH, B3GALNT1, B3GALT2, B3GAT1, B3GNT6,
B4GALT1, B4GALT6, BANP, BARD1, BARX1, BARX2, BASP1, BBOX1, BBS4, BCAS3, BCHE, BCL10, BCL11B, BCL2L1, BCL9, BCORP1, BEND5, BFAR, BICD1, BLK, BLNK, BMP2K, BMPR1B, BMPR2, BMS1,
BNC2, BPIFA4P, BRD2, BRINP3, BTBD3, BTC, BUB3, C1QTNF3, CA10, CA12, CABLES1, CACNA1C, CACNA2D1, CACNA2D3, CADPS2, CALM1, CALM2, CALML5, CAMK1, CAMKK2, CAMP, CAMSAP2, CAP2, CAPN7, CAPZB,
CARD18, CARMIL1, CASP2, CATSPERB, CBFA2T2, CBLB, CBR4, CBY3, CCDC141, CCDC18, CCDC54, CCDC57, CCDC74A, CCDC88A, CCDC88C, CCK, CCL1, CCNH, CCNL1, CCSER1, CCT6B, CD180, CD55, CD83, CD86,
CD93, CDC42EP3, CDC7, CDH1, CDH12, CDH13, CDH19, CDH4, CDH7, CDH9, CDK19, CDK7, CDKAL1, CDKL1, CDKN2B-AS1, CDS2, CDV3, CDYL, CDYL2, CEMIP2, CENPE, CENPF, CEP112, CEP350, CEP44,
CEP89, CFAP58, CHD6, CHD9, CHKA, CHMP2B, CHN2, CHORDC1, CHP1, CHRDL1, CHRM3, CHRNA2, CHRNA7, CHST11, CHSY1, CHSY3, CIBAR1, CKAP5, CLASP2, CLDN1, CLDN8, CLIC5, CLOCK, CLPP, CLPTM1L,
CLTC, CLU, CMPK2, CMTM8, CNBD1, CNGB3, CNN3, CNOT2, CNRIP1, CNTLN, CNTN4, CNTNAP2, CNTNAP4, CNTNAP5, CNTRL, COBL, COBLL1, COG6, COL24A1, COL26A1, COL4A1, COL4A5, COL6A3, COMMD10, COPS8,
CORIN, CPAMD8, CPB1, CPEB3, CPQ, CPSF7, CRBN, CREB3L1, CRIM1, CRISP2, CRISPLD1, CRISPLD2, CRTC1, CRYBG1, CRYBG3, CSGALNACT1, CSMD2, CSNK1A1, CSNK1G3, CSRNP1, CSRP2, CTAGE1, CTBP1, CTNNA2, CTNNBIP1,
CTNND1, CTTNBP2, CUL2, CUX1, CWC22, CWF19L2, CXCL1, CXCL8, CXCR6, CYB5A, CYB5R3, CYLC2, CYP3A43, CYP4F22, CYP7B1, CYRIA, CYTH3, DAAM1, DAAM2, DACT1, DAGLA, DAOA, DAPK1, DAPL1, DARS1,
DCLK2, DCN, DCUN1D1, DCUN1D3, DCUN1D5, DDAH1, DDC, DDHD1, DDIT4, DDX60, DENND1A, DENND2B, DENND5B, DGKB, DGKG, DGKI, DHFR, DHODH, DIO2, DIP2B, DIRAS2, DIRC3, DIS3L2, DISC1, DISP1,
DLEC1, DLEU7, DLG5, DMRTA1, DMXL2, DNAH14, DNAH5, DNAH6, DNAH8, DNAJB3P, DNAJB4, DNAJB9, DNAL1, DNASE2B, DNM1L, DOCK1, DOCK2, DOCK5, DOCK7, DOCK8, DOP1A, DPP4, DPT, DPYD, DRD3,
DRGX, DSC3, DSCAM, DSE, DSEL, DSG1, DSG4, DTL, DTWD2, DUOX1, DUSP10, DUSP19, DYNC1I1, DYNC1I2, DYNC2H1, E2F7, EBF2, ECI2, EDC3, EDEM1, EEF2K, EFCAB6, EFCAB7, EFHB, EFNA1,
EFNA5, EGFLAM, EGFR, EHD4, EHF, EIF2AK1, EIF3H, EIF4E, ELAVL4, ELF2, ELL2, ELOVL7, ELP4, EMC2, EMCN, EML1, EML5, ENOX1, ENOX2, ENPEP, ENTHD1, EPB41L4B, EPHA1, EPHA4, EPHA5,
EPHA7, EPHB1, EPHX1, EPM2A, EPN1, EPN2, EPRS1, ERBB4, ERCC6, ERO1B, ERP44, ERRFI1, ESF1, ESRRB, ESRRG, ETF1, ETFA, ETNK1, ETV3, ETV6, EVX2, EWSAT1, EXOC4, EXOC6, EYA1,
EYA2, EYA3, F9, FABP5, FABP7, FAM114A1, FAM13C, FAM149A, FAM169A, FAM170A, FAM171A1, FAM193A, FAM20C, FAM3B, FAM3C, FAM43A, FAM47C, FAM66A, FAM81A, FAM9B, FANCL, FAR2, FASTKD2, FAT1, FBN1,
FBN2, FBP1, FBXL17, FBXL4, FBXL5, FBXL7, FBXO15, FBXO46, FBXW2, FCF1, FCHSD2, FEM1C, FER, FERD3L, FERMT2, FGD4, FGF7, FGGY, FHDC1, FIG4, FIGN, FILIP1L, FKBP5, FLG2, FLNB,
FMN1, FN1, FNBP1L, FNDC3B, FNIP2, FOXB1, FOXG1, FOXJ2, FOXN2, FOXN3, FOXO3, FOXP2, FREM3, FRMD4B, FRRS1, FSCB, FSHR, FSIP1, FSTL5, FTMT, FURIN, FUT8, FUT9, FYRD1, FZD1,
FZD8, GAB1, GABRB2, GABRB3, GABRG1, GABRG3, GADD45B, GALNT3, GALNTL5, GALNTL6, GALR1, GANC, GAPT, GARIN6, GARRE1, GAS2, GAS7, GATA3, GATA6, GATB, GBE1, GBF1, GCG, GCLC, GCOM1,
GDA, GGA2, GHR, GHRHR, GIPC2, GK2, GLDC, GLDN, GLI3, GLRX2, GLRX3, GLUD1, GLYATL2, GMDS, GMNN, GNA12, GNAI1, GNAI3, GNAT3, GNPDA2, GOLPH3, GPAM, GPATCH2, GPC5, GPD1L,
GPR149, GPR158, GPR37, GPR65, GPRIN3, GRAMD2B, GREB1L, GRHL1, GRIA4, GRIK1, GRIK2, GRXCR1, GSC, GSDMC, GSPT1, GTF2E2, GTSF1, GUCY1A1, GUCY2C, GYG1, H2BC11, HAAO, HACD4, HAND2, HAO2,
HAPLN2, HDAC9, HDGFL1, HEBP2, HEPACAM2, HERC3, HERC4, HERPUD2, HES2, HEY2, HGD, HHIPL2, HHLA2, HIF1A, HIPK2, HLA-DMB, HLX, HMCN1, HMGCLL1, HMGXB4, HNF4G, HNMT, HOMER2, HOOK3, HOPX,
HOXA1, HPGD, HPGDS, HRH2, HRH4, HRNR, HS1BP3, HS3ST1, HS3ST5, HS6ST3, HSD17B13, HSD17B6, HSD3B1, HSP90AB2P, HSPA4, HSPBAP1, HTR2C, HTR7, HULC, ID4, IFNB1, IFT57, IGF1, IGF1R, IGFBP3,
IGFBP7, IKZF2, IL10RB, IL1R1, IL1RAP, IL1RAPL1, IL31RA, IL6R, IL7, ILDR1, IMPG2, INO80C, INSC, INSIG2, INSL6, INTS7, INVS, IP6K3, IPO7, IQGAP2, IQUB, IRAK1BP1, IRF2, IRS2, IRX2,
ITFG1, ITGB3, ITGB3BP, ITGB8, ITIH5, ITPR2, JAG1, JAZF1, JMJD7-PLA2G4B, KALRN, KANSL1, KAT6B, KATNIP, KAZN, KBTBD8, KCMF1, KCNAB1, KCNC2, KCNE4, KCNG1, KCNH5, KCNH8, KCNJ2, KCNJ3, KCNJ5,
KCNK1, KCNMB2, KCNN2, KCNS2, KCNU1, KCTD9, KDM4A, KDM6A, KIAA0040, KIAA0586, KIF2A, KITLG, KIZ, KLF2, KLF3-AS1, KLF6, KLF7, KLHL20, KLHL3, KLHL31, KLK15, KLK2, KLK3, KLKP1, KMT2A,
KRT4, KRTAP22-2, KTN1, KY, KYNU, LACTB2, LAMA1, LAMC1, LARS2, LCLAT1, LCP1, LCTL, LDLRAD3, LEKR1, LEMD3, LEO1, LEP, LEPR, LGALS3, LGR4, LIFR, LIMD1, LIN28A, LINC-PINT, LINC00113,
LINC00158, LINC00160, LINC03122, LIPC, LMBR1, LMNB1, LMNTD1, LMO3, LMO4, LMO7, LMX1A, LMX1B, LNPEP, LONP2, LPAR3, LPGAT1, LPP, LRBA, LRIG1, LRIG3, LRP12, LRP1B, LRRC1, LRRC17, LRRC28,
LRRC37A, LRRC3B, LRRC4C, LRRC7, LRRIQ4, LRRN3, LRRTM1, LRRTM4, LSM3, LTN1, LY86, LYPLAL1, LYRM4, LYZL4, MAB21L2, MACC1, MACROD2, MAF, MAFB, MAGI1, MALT1, MAML2, MAML3, MANBAL, MAOA,
MAOB, MAP1B, MAP1LC3B2, MAP2K4, MAP3K5, MAP4, MAP4K4, MAP6, MAP7D1, MAPK4, MAPK6, MAPKAP1, MAPRE1, MAST4, MBL2, MBNL1-AS1, MBOAT1, MCOLN2, MCPH1, MDFIC, MECOM, MED12L, MED27, MEF2C, MEG3,
MEGF10, MEIS1, MEMO1, MEP1A, MERTK, METTL15, METTL8, MGST1, MICAL2, MIPOL1, MIR1-2, MIR1203, MIR1204, MIR1246, MIR1297, MIR1324, MIR137, MIR147A, MIR148A, MIR181B1, MIR186, MIR190A, MIR199A2, MIR30D, MIR32,
MIR383, MIR492, MIR548C, MIR548F4, MIR548H2, MIR548H3, MIR572, MKLN1, MKRN1, MLLT3, MMP16, MMP20, MMP24, MMP7, MMUT, MOB1B, MOBP, MPC2, MPDZ, MPHOSPH6, MPRIP, MRGPRD, MRPL1, MRPL32, MRPS28,
MRPS31, MRTFB, MTCL1, MTERF1, MTHFD1L, MTM1, MTMR2, MTMR3, MTPN, MTX2, MUC12, MUSK, MXRA7, MYBL1, MYCBP2, MYH10, MYH15, MYLIP, MYLK, MYO10, MYO16, MYO1B, MYO1D, MYO3B, MYO5A,
MYO6, MYOCD, MYOF, MYRIP, NAA35, NACA4P, NALF1, NAV1, NAV2, NBAS, NBEA, NCALD, NCAM2, NCKAP1, NCOA1, NCOA3, NDFIP1, NDRG1, NDST4, NDUFA12, NEBL, NECAB1, NECTIN1, NEDD4, NEDD4L,
NEDD9, NEK1, NEK10, NELL1, NETO1, NEU3, NF1, NFATC1, NFIA, NFIC, NFIL3, NFKBIA, NGF, NHEJ1, NHERF1, NIBAN1, NIN, NIPSNAP3B, NKX3-1, NLGN4Y, NLRC3, NMBR, NMD3, NME7, NNMT,
NOBOX, NOVA1, NOX3, NPHP4, NPNT, NPVF, NPY, NPY2R, NR1I2, NR2F1-AS1, NR2F2, NR3C1, NR3C2, NRG3, NRIP1, NRP1, NRSN1, NRXN3, NSMAF, NSUN3, NTHL1, NTN1, NTNG1, NTNG2, NUAK1,
NUBPL, NUDT12, NUDT9, NUP35, NUP50, NUP93, NXPH2, NYAP2, OAS2, ODF1, OGN, OLA1, OLFM3, OPCML, OPRK1, OR2F1, OR4K2, OR4N5, OR4Q3, OR5M11, OR6W1P, OR9Q2, ORC1, ORC5, OSBPL1A,
OSBPL8, OSBPL9, OSTN, OTOL1, OTOR, OTUD7B, OTULINL, OTX2-AS1, OXCT1, OXSM, P2RY1, PACRGL, PACS1, PACSIN2, PAG1, PAIP2B, PALLD, PALM2AKAP2, PAQR5, PARD3, PARG, PARP15, PARP8, PART1, PARVA,
PAX1, PAX5, PBOV1, PBX1, PCDH10, PCDH15, PCDH18, PCDH20, PCDH7, PCGEM1, PCMTD1, PCMTD2, PCNX2, PCSK1, PDC, PDE10A, PDE11A, PDE4B, PDE4D, PDE7A, PDE9A, PDHX, PDIA5, PDK4, PDS5B,
PDZD2, PDZD8, PDZRN3, PELI2, PELO, PER1, PEX2, PF4, PGC, PHACTR1, PHACTR3, PHC2, PHF12, PHIP, PHLDB2, PHYHIPL, PIAS1, PICALM, PIEZO2, PIGC, PIGK, PIK3AP1, PIK3CA, PIK3CG, PIK3R4,
PIP, PIP5K1P1, PITPNC1, PJA1, PKD2, PKD2L2, PKDCC, PKIA, PKP2, PLA2G5, PLCB4, PLCXD2, PLCXD3, PLEKHA5, PLEKHH1, PLEKHM3, PLIN2, PLPBP, PLPP3, PLPP6, PLS1, PLXNA2, PLXNA4, PMAIP1, PML,
PMS1, PNLIP, PNLIPRP1, POLE2, POLQ, POM121L12, POPDC1, POU1F1, POU2F1, POU3F2, POU3F4, POU5F1B, PPARG, PPAT, PPFIBP1, PPFIBP2, PPIP5K2, PPM1A, PPM1H, PPM1K, PPM1L, PPP1CB, PPP1R12A, PPP1R3B, PPP6C,
PPP6R3, PRDM1, PRDM10-DT, PRDM11, PRDM9, PRDX6, PRELID2, PREP, PREX2, PRICKLE1, PRKAA2, PRKACB, PRKAR2B, PRKCA, PRKCE, PRKD1, PRKG1, PRKN, PRKRIP1, PRLR, PRMT3, PRMT6, PRPS1L1, PRR15L, PRR20E,
PSAT1, PTBP2, PTER, PTGER2, PTGER4, PTGIS, PTHLH, PTN, PTPDC1, PTPN1, PTPN12, PTPN13, PTPN21, PTPRG, PTPRJ, PTPRM, PTPRR, PTTG2, PXDN, PYGB, PYM1, QKI, RAB21, RAB3B, RAB4A,
RAB9BP1, RABL3, RAD18, RAF1, RAI14, RAI2, RALBP1, RALYL, RAMP1, RANBP10, RANBP17, RANBP3L, RAP1A, RAPGEF5, RARRES1, RASA1, RASAL2, RASGEF1B, RASSF3, RASSF6, RB1CC1, RBFOX1, RBM20, RBM33, RBM47,
RBMS1, RBMS3, RCL1, RD3, RDH11, RDX, REG3A, RELN, REP15, RERE, RERGL, RETREG1, REXO1L2P, REXO2, RFC3, RFESD, RFFL, RFPL4B, RFX3, RFX6, RGMB, RGS1, RGS13, RGS18, RGS2,
RGS22, RGS6, RGS7BP, RHOBTB1, RHOU, RIC8B, RIMS1, RIMS2, RIOK2, RIPOR2, RMDN2, RND3, RNF145, RNF2, RNLS, ROR2, RORA, RP1, RPA3, RPA4, RPAP3, RPL21P44, RPL22L1, RPL23P8, RPLP1,
RPS29, RPS6KA3, RPS6KC1, RPSAP52, RRBP1, RSBN1L, RSPH14, RSPO3, RTN1, RTN4, RUNDC1, RWDD3, RYBP, RYR3, SALL3, SAMD12, SAMD8, SASH1, SBF2, SBK1, SC5D, SCAP, SCAPER, SCARA5, SCMH1,
SCPEP1, SCRN1, SDK1, SEC22C, SEL1L, SELENOT, SEM1, SEMA3A, SEMA6A, SEMA6D, SERBP1, SERGEF, SERINC5, SERP2, SERPINB2, SERPINI1, SESTD1, SETBP1, SETD7, SETX, SFMBT2, SGK3, SH2D4A, SH2D4B, SH2D7,
SH3BGRL, SH3D19, SH3PXD2B, SH3RF1, SH3TC2, SHISA9, SHROOM3, SIDT1, SIK3, SIRAL1, SIRPA, SIX4, SKINT1L, SLAIN2, SLC10A2, SLC10A7, SLC16A14, SLC16A7, SLC17A2, SLC1A1, SLC20A1, SLC22A1, SLC22A10, SLC22A15, SLC22A23,
SLC22A25, SLC22A3, SLC24A5, SLC25A17, SLC25A26, SLC25A36, SLC25A37, SLC26A3, SLC26A7, SLC2A10, SLC2A12, SLC2A13, SLC35C1, SLC35F2, SLC35F4, SLC36A3, SLC38A4, SLC38A9, SLC39A10, SLC39A6, SLC41A2, SLC43A1, SLC4A4, SLC5A9, SLC7A11,
SLC8A1, SLC9A2, SLC9A7, SLC9A8, SLC9A9, SLCO1A2, SLCO1C1, SLCO2A1, SLCO6A1, SLITRK1, SLITRK3, SLITRK6, SLK, SMAD4, SMAP1, SMARCA1, SMARCA2, SMC2, SMS, SMYD3, SNCA, SNHG14, SNORA33, SNORA80B, SNRNP40,
SNRPB, SNTG2, SNX1, SNX25, SOCS6, SORBS1, SORBS2, SOX13, SOX2-OT, SOX9, SP4, SPAG1, SPAG16, SPAG6, SPARCL1, SPART, SPATA13, SPATA2, SPATA31D5P, SPATA6, SPATS2L, SPECC1, SPEF2, SPG21, SPIC,
SPIDR, SPINK5, SPIRE1, SPOCK1, SPPL3, SPRED1, SPRY2, SPRY4, SPRYD3, SQOR, SRFBP1, SRGAP3, SRP9, SRPK2, SS18, SSTR1, ST13P4, ST3GAL5, ST6GALNAC3, ST7-AS2, STAG1, STAP1, STARD13, STARD3NL, STARD4,
STARD6, STAU2, STEAP4, STIL, STIM2, STK26, STK31, STK4, STMN2, STOM, STON2, STRBP, STX18, STX7, STXBP4, STXBP5L, STXBP6, STYXL2, SUCLG2, SUDS3, SULT1E1, SUMO1P1, SUSD4, SUSD5, SV2B,
SV2C, SVIP, SYBU, SYK, SYN3, SYNJ1, SYNRG, SYPL1, SYT13, SYT4, TACR1, TAF1B, TAFA2, TANC1, TBC1D1, TBC1D22A, TBC1D22B, TBC1D5, TBC1D8, TBCE, TBL1XR1, TBX15, TBX19, TBX3, TBXT,
TCF12, TCF20, TCTN2, TDP1, TENT2, TENT4B, TERC, TET1, TEX14, TEX2, TFEC, TFPI, TGFBR3, TGFBRAP1, THBS1, THRA, THRAP3, THSD4, THSD7A, TIAM1, TIGD6, TJP1, TK2, TKTL2, TLE4,
TLL1, TLL2, TLN2, TLR3, TLR4, TM4SF18, TM9SF2, TMC3, TMC5, TMC6, TMCC3, TMCO5A, TMEFF2, TMEM11, TMEM114, TMEM135, TMEM161B, TMEM163, TMEM164, TMEM200A, TMEM216, TMEM220, TMEM26, TMEM33, TMEM42,
TMEM45A, TMEM72, TMSB4XP8, TMTC1, TMTC2, TMTC3, TMX4, TNFAIP2, TNFAIP3, TNFRSF10B, TNFRSF11B, TNFRSF8, TNFSF10, TNFSF11, TNFSF13B, TNIK, TNRC6B, TNS3, TOB1, TOMM20, TOP1P1, TOP2B, TOPBP1, TOX, TP53TG1,
TP63, TPD52, TPK1, TPRG1, TRAPPC12, TRDMT1, TRIM2, TRIM33, TRIM36, TRIM52, TRIO, TRIP12, TRPA1, TRPM7, TRPM8, TSC2, TSEN15, TSHZ2, TSKU, TTC13, TTC17, TTC28, TTC29, TTI1, TTK,
TTLL5, TTLL7, TTTY3B, TUBB7P, TUBD1, TUBGCP3, TUT1, TXNDC16, TXNRD1, TYRP1, U2SURP, UACA, UAP1, UBE2E2, UBE2E3, UBE2G1, UBE2MP1, UBE2R2, UBE3C, UBE4A, UBIAD1, UBN1, UBXN2B, UCHL1, UCK2,
UGT2A1, UGT2A3, UGT2B28, UGT2B7, UGT3A2, UGT8, UHRF2, UNC13B, UNC5D, UNC79, UNC80, UPP1, URB2, USH2A, USP10, USP24, USP25, USP3, USP37, USP50, USP54, USP8, USP9X, UST, UTRN,
UVRAG, VASH1, VCAN, VCL, VDAC1, VEZT, VGLL3, VIT, VPS13C, VPS13D, VPS41, VPS8, VTI1A, VWA8, VWC2, WARS2, WASHC3, WASL, WDR70, WDR72, WIF1, WNK1, WNT5A, WT1, WWC1,
WWP2, WWTR1, XKR5, XKR9, XPNPEP1, XPO7, XPOT, XRN2, YAP1, YIPF5, ZBTB1, ZBTB10, ZBTB20, ZBTB8B, ZC3H12C, ZC3H15, ZC3H7A, ZC3HAV1, ZCCHC2, ZCCHC7, ZFAND3, ZFAND6, ZFHX4, ZFP36L1, ZFYVE9,
ZNF143, ZNF22, ZNF23, ZNF277, ZNF322, ZNF341, ZNF365, ZNF385B, ZNF486, ZNF521, ZNF589, ZNF609, ZNF610, ZNF621, ZNF697, ZNF777, ZNF804A, ZNF831, ZNG1E, ZSCAN23

Experiment (factor, PMID, method, cell type, species): AR 22383394 CHIPSEQ PROSTATECANCER HUMAN
